Alpha-Thalassemia-2, Nondeletional
Rattus norvegicus, Rat Genome Database disease ontology annotations

A disorder characterized by reduced synthesis of the alpha chains of hemoglobin, caused not by genetic deletions, but other types of alpha hemoglobin mutations.

Identifier: DOID:9003343
Synonyms: Hemoglobin H Disease, Nondeletional
Parent terms: is a Alpha-Thalassemia 2
Evidence codes: ISO sequence orthology

Genes annotated directly (1):
- Hba-a2 (hemoglobin alpha, adult chain 2): ISO from ClinVar PMID:11410420
